NR5A1 (nuclear receptor subfamily 5 group A member 1)
Homo sapiens, ChEA3 tissue library, other lower GI

Content: genes co-expressed with the factor in samples of this tissue

Co-expressed genes (300):
CYP11B1, SFTPC, KRT78, IVL, REXO1L6P, CYP11B2, RP11-404E12.1, BPIFA1, MTND4P21, SLURP1, SPRR3, CRCT1, SPRR2E, HNRNPRP2, MTND6P19, MTND5P29, GSG1L2, CRNN, MTND4LP1, MTCO1P46, PPP1R26P4, MTCO3P27, RP3-477M7.6, SPRR2A, OR56B3P,
CTD-2014B16.1, RP11-156G14.6, RP11-74B21.1, NKX2-1, RP11-260A9.1, PLA2G2E, RP11-528M18.3, RP11-564C4.4, MTND6P16, FRG2IP, LL22NC03-123E1.5, SALL4P1, LHB, TBC1D3G, MTND2P13, RP11-747H12.1, SAGE3P, RP11-1281K21.10, MTND4P6, RP11-707M1.7, RP11-336A10.7, SPEM1, RP11-646I19.1, MTCO1P7, PTCD2P1,
SFTPA1, WI2-2373I1.1, MTND1P27, MSGN1, MTCO3P10, SPRR1B, SLC35G3, ATG3P1, MTCO1P45, OR10H5, SPATA31E2P, SERBP1P4, SFTPA2, RP11-74M13.3, C11orf86, CNGA2, GEMIN2P2, MTND3P19, RP11-263C16.2, CYP4F9P, MTND1P20, CYP4F36P, MTCYBP12, SSUH2, DEFA11P,
RPL23AP41, ASB5, SERPINA12, SLC9A3P2, RP6-99M1.1, GEMIN8P4, RP11-196D18.2, SFTPB, RP11-348M3.2, ZIC3, DGAT2L7P, LRIT1, OPALIN, RP11-644F5.15, MTND5P4, MTCYBP4, POLR2KP2, AKR7A3, SPRR1A, INS, CDRT15P10, HMGB3P11, NEU2, RP1-15D7.1, RP11-480G7.3,
RP11-1149M3.2, C1QTNF12, SPRR2D, MTCO1P3, LTK, KRTAP9-1, DEFB118, RP11-163O19.11, MTND2P24, MTND4P4, NDUFB2P1, CDK2AP2P2, DNAJC19P4, GAPDHP53, ELL2P3, ABHD17AP8, AC016727.3, GARIN3P1, MTND1P7, PRR20FP, RP1-281E18.1, RP1-56K13.6, RP11-292I17.1, RP11-408E5.4, RP11-485B17.9,
RP11-488I4.2, RP11-492C2.1, RP11-656A10.1, RPL7AP13, RPS27AP14, RPS28P8, TSPY6P, USP17L23, VENTXP2, RP11-528A4.3, GRXCR1, MTND4P18, OR7A10, TPMTP3, RP11-160C18.5, KIF18BP1, OR11H5P, GAPDHP19, KRTAP4-7, RP11-140K17.2, AC011225.1, MTCYBP13, SFTPA3P, DUX4L35, UBE2WP1,
FMO11P, SERPINB13, KRT8P6, LL22NC03-22A12.12, KRTAP6-1, CRIP1P4, OSGIN1, TUBB8P3, RP11-149F8.4, AP006294.2, RP11-20D14.4, MTND5P31, LL22NC03-22A12.9, RAET1M, RP11-313I2.7, CDRT15P14, RP11-953B20.2, MTCO1P49, LINC00266-2P, Z69890.1, RP11-374M1.7, RP11-193H5.9, MROH6, TIGD3, RP11-179H18.8,
IGSF23, MTCO1P12, RP11-43P8.2, APOBEC1, RP11-338L22.3, OR8Q1P, IL36A, RP11-293F5.8, TMCC1P1, ACTG1P22, RP11-95P2.4, HMGB1P15, LSM3P5, MTND3P25, RP11-104D21.2, CTC-535M15.1, CASP16P, KRT8P25, NR0B2, CYP2D6, RP11-392L5.2, RP11-3K16.1, ATP5PFP1, AC136616.1, TBC1D28,
IGKV1D-22, USP9YP10, RP11-692E14.1, RPL29P33, PEPD, AC073325.2, RP11-47A17.2, RP11-293B20.2, CIDEC, KIFC3, ADI1, RP11-662I13.1, RP11-432M8.12, GNG13, PLAAT2, RP4-654H19.2, AKR1B1P7, CTD-2345M20.2, CBR1, CREB3L3, GGN, EEPD1, AC092646.1, MTCO3P24, BAIAP2L2,
AC087651.1, DEFB112, TMSB10P1, SFTA3, OR8G1, PGDP1, TGM6, MTCO1P18, ESRRAP1, PCYT2, RP11-809N8.5, GHC-1077H7.2, CEACAM18, CYCSP55, BEGAIN, NHERF4, GPRIN2, AC103564.6, AC092646.2, H4C10P, RPL12P48, RAB17, RP11-331F4.4, HIP1R, RP11-155G14.1,
ABCG5, RP11-503I22.2, ITPKA, ESRRA, NEU4, IGLC4, CTB-113I20.1, MTND2P18, MTCO1P53, RP11-927P21.4, AC007347.1, VENTXP7, MTCO2P2, SULT4A1, AL022237.3, CTC-661I16.2, PPP1R14D, TBX10, DUX4L19, RP11-146F11.3, ERICH4, TMEM132E, CIMAP2, MTND2P9, ACADS,
RP11-407N17.2, TMEM74B, MARK2P13, GUCA2B, TRIM15, RP11-415I12.1, SLC39A4, KRT8P38, HAPLN4, AC003005.4, CICP1, RANP5, PPP1R16A, CDC42BPG, RBP3, TMSB10P2, FNTAP1, RP11-1084J3.1, SEMA6C, FARSBP1, RHCG, FTLP19, SLC25A1P1, PHGR1, RP11-494O16.3
